negative regulation of autophagosome assembly
Caenorhabditis elegans, Gene Ontology annotations

Any process that stops, prevents or reduces the frequency, rate or extent of autophagosome assembly.

Identifier: GO:1902902
Synonyms: down regulation of autophagic vacuole assembly; down regulation of autophagosome biosynthesis; down regulation of autophagosome formation; down-regulation of autophagic vacuole assembly; down-regulation of autophagosome biosynthesis; down-regulation of autophagosome formation
Parent terms: is a negative regulation of macroautophagy; is a negative regulation of organelle assembly; is a regulation of autophagosome assembly
Regulates: negatively regulates autophagosome assembly
Aspect: biological process
Evidence codes: IMP mutant phenotype

Genes annotated directly (4):
- epg-3 (Ectopic P granules protein 3;Transmembrane protein 49): involved in, IMP PMID:24374177
- epg-5 (Ectopic P granules protein 5): involved in, IMP PMID:24374177
- epg-2 (Ectopic P granules protein 2): involved in, IMP PMID:24374177
- epg-4 (Ectopic P granules protein 4): involved in, IMP PMID:24374177
